# regulation of cell cycle (GO:0051726) (part 1 of 2)

Organism: Homo sapiens
Source: miEAA, GO Annotations indirect mature

microRNAs (1965):
hsa-miR-3144-5p, hsa-miR-4287, hsa-miR-3620-5p, hsa-miR-378c, hsa-miR-532-3p, hsa-miR-3147, hsa-miR-15a-3p, hsa-miR-4716-5p, hsa-miR-6500-3p, hsa-let-7g-3p, hsa-miR-6857-5p, hsa-miR-3975, hsa-miR-6810-3p, hsa-miR-885-5p, hsa-miR-4307, hsa-miR-548ak, hsa-miR-660-3p, hsa-miR-3152-3p, hsa-miR-3928-5p, hsa-miR-154-3p, hsa-miR-6888-5p, hsa-miR-661, hsa-miR-581, hsa-miR-548h-3p, hsa-miR-499a-5p,
hsa-miR-153-3p, hsa-miR-125b-1-3p, hsa-miR-6503-5p, hsa-miR-4464, hsa-miR-6752-3p, hsa-miR-625-5p, hsa-miR-365b-5p, hsa-miR-548am-3p, hsa-miR-4258, hsa-miR-6885-3p, hsa-miR-4784, hsa-miR-5582-3p, hsa-miR-1288-5p, hsa-miR-4638-5p, hsa-miR-4762-5p, hsa-miR-7151-5p, hsa-miR-1304-5p, hsa-miR-758-5p, hsa-miR-4725-3p, hsa-miR-4753-3p, hsa-miR-1271-5p, hsa-miR-4676-5p, hsa-miR-4695-3p, hsa-miR-8077, hsa-miR-1266-3p,
hsa-miR-4648, hsa-miR-3139, hsa-miR-3914, hsa-miR-3617-3p, hsa-miR-6133, hsa-miR-4763-3p, hsa-miR-491-3p, hsa-miR-1224-5p, hsa-miR-219a-5p, hsa-miR-7152-5p, hsa-miR-3177-5p, hsa-miR-494-3p, hsa-miR-501-5p, hsa-miR-493-3p, hsa-miR-6821-3p, hsa-miR-513a-5p, hsa-miR-513a-3p, hsa-miR-607, hsa-miR-4655-5p, hsa-miR-139-3p, hsa-miR-5047, hsa-miR-3920, hsa-miR-26b-3p, hsa-miR-6889-5p, hsa-miR-365b-3p,
hsa-miR-383-5p, hsa-miR-3191-5p, hsa-miR-4638-3p, hsa-miR-455-5p, hsa-miR-6895-5p, hsa-miR-6716-3p, hsa-miR-3196, hsa-miR-4635, hsa-miR-378d, hsa-miR-762, hsa-miR-4768-3p, hsa-miR-1184, hsa-miR-5583-5p, hsa-miR-5587-3p, hsa-miR-4731-3p, hsa-miR-6505-5p, hsa-miR-1255b-5p, hsa-miR-185-3p, hsa-miR-4522, hsa-miR-208a-3p, hsa-miR-382-3p, hsa-miR-4662b, hsa-miR-1237-5p, hsa-miR-3960, hsa-miR-216a-3p,
hsa-miR-4298, hsa-miR-2113, hsa-miR-6835-5p, hsa-miR-5591-3p, hsa-miR-4695-5p, hsa-miR-7856-5p, hsa-miR-7154-3p, hsa-miR-612, hsa-miR-2052, hsa-miR-190a-5p, hsa-miR-6833-5p, hsa-miR-2467-3p, hsa-miR-3145-5p, hsa-miR-562, hsa-miR-5002-3p, hsa-miR-3121-5p, hsa-miR-200c-3p, hsa-miR-3622b-5p, hsa-miR-4756-5p, hsa-miR-1226-5p, hsa-miR-6853-5p, hsa-miR-423-5p, hsa-miR-3165, hsa-miR-4252, hsa-miR-297,
hsa-miR-548ad-5p, hsa-miR-136-3p, hsa-miR-6766-3p, hsa-miR-6795-5p, hsa-miR-711, hsa-miR-484, hsa-miR-875-3p, hsa-miR-92a-1-5p, hsa-miR-6815-3p, hsa-miR-203a-5p, hsa-miR-892b, hsa-miR-4735-5p, hsa-miR-4484, hsa-miR-3675-5p, hsa-miR-1199-3p, hsa-miR-5587-5p, hsa-miR-1289, hsa-miR-942-3p, hsa-miR-3197, hsa-miR-8084, hsa-miR-4266, hsa-miR-4799-3p, hsa-miR-3651, hsa-miR-6855-3p, hsa-miR-3202,
hsa-miR-16-1-3p, hsa-miR-6741-3p, hsa-miR-7853-5p, hsa-miR-29a-5p, hsa-miR-543, hsa-miR-4467, hsa-miR-103b, hsa-miR-4761-3p, hsa-miR-1185-2-3p, hsa-miR-3911, hsa-miR-550b-3p, hsa-miR-193a-5p, hsa-miR-141-3p, hsa-miR-4681, hsa-miR-6759-3p, hsa-miR-4733-5p, hsa-miR-585-5p, hsa-miR-6820-3p, hsa-miR-548at-5p, hsa-miR-2276-3p, hsa-miR-541-5p, hsa-miR-7845-5p, hsa-miR-146b-5p, hsa-miR-422a, hsa-miR-6754-5p,
hsa-miR-654-5p, hsa-miR-142-5p, hsa-miR-202-3p, hsa-miR-6730-5p, hsa-miR-150-5p, hsa-miR-548aw, hsa-miR-3190-5p, hsa-miR-3664-5p, hsa-miR-4632-3p, hsa-let-7b-3p, hsa-miR-1587, hsa-miR-6760-5p, hsa-miR-6773-3p, hsa-miR-1185-1-3p, hsa-miR-3163, hsa-miR-4503, hsa-miR-802, hsa-miR-3137, hsa-miR-6716-5p, hsa-miR-6129, hsa-miR-4760-3p, hsa-miR-3922-5p, hsa-miR-6876-3p, hsa-miR-23a-3p, hsa-miR-629-3p,
hsa-miR-372-3p, hsa-miR-502-5p, hsa-miR-1234-3p, hsa-miR-6071, hsa-miR-6792-5p, hsa-miR-222-3p, hsa-miR-6738-3p, hsa-miR-1205, hsa-miR-3178, hsa-miR-5693, hsa-miR-6127, hsa-miR-593-3p, hsa-miR-5701, hsa-miR-3927-3p, hsa-miR-379-5p, hsa-miR-4685-3p, hsa-miR-378a-5p, hsa-miR-3117-3p, hsa-miR-621, hsa-miR-3065-5p, hsa-miR-1305, hsa-miR-4664-5p, hsa-miR-6817-5p, hsa-miR-520f-5p, hsa-miR-30c-1-3p,
hsa-miR-2054, hsa-miR-4449, hsa-miR-4668-5p, hsa-miR-29c-3p, hsa-miR-4726-3p, hsa-miR-4661-5p, hsa-miR-657, hsa-miR-3159, hsa-miR-223-5p, hsa-miR-1181, hsa-miR-6739-3p, hsa-miR-302a-5p, hsa-miR-3944-5p, hsa-miR-3606-3p, hsa-miR-7977, hsa-miR-4516, hsa-miR-1226-3p, hsa-miR-4701-5p, hsa-miR-6815-5p, hsa-miR-4450, hsa-miR-512-5p, hsa-miR-451b, hsa-miR-7-5p, hsa-miR-572, hsa-miR-4263,
hsa-miR-4311, hsa-miR-1470, hsa-miR-6805-3p, hsa-miR-548ba, hsa-miR-6872-3p, hsa-miR-520d-5p, hsa-miR-8082, hsa-miR-29b-1-5p, hsa-miR-139-5p, hsa-miR-6737-3p, hsa-miR-944, hsa-miR-3659, hsa-miR-5699-5p, hsa-miR-7155-3p, hsa-miR-147a, hsa-miR-122b-3p, hsa-miR-20b-5p, hsa-miR-100-3p, hsa-miR-6812-5p, hsa-miR-376b-3p, hsa-miR-495-3p, hsa-miR-4445-5p, hsa-miR-488-3p, hsa-miR-4716-3p, hsa-miR-22-3p,
hsa-miR-4764-5p, hsa-miR-1227-5p, hsa-miR-6856-3p, hsa-miR-615-3p, hsa-miR-4658, hsa-miR-4462, hsa-miR-3915, hsa-miR-3621, hsa-miR-6514-5p, hsa-miR-548aq-3p, hsa-miR-4714-5p, hsa-miR-6817-3p, hsa-miR-1293, hsa-miR-4511, hsa-miR-144-3p, hsa-miR-4796-3p, hsa-miR-7108-5p, hsa-miR-5581-3p, hsa-miR-105-5p, hsa-miR-6740-5p, hsa-miR-8076, hsa-miR-4779, hsa-miR-519b-3p, hsa-miR-361-5p, hsa-miR-2278,
hsa-miR-525-3p, hsa-miR-3614-5p, hsa-miR-95-5p, hsa-miR-6867-5p, hsa-miR-7851-3p, hsa-miR-8083, hsa-miR-4458, hsa-miR-4251, hsa-miR-570-5p, hsa-miR-4632-5p, hsa-miR-18a-3p, hsa-miR-6765-3p, hsa-miR-4731-5p, hsa-miR-466, hsa-miR-6878-5p, hsa-miR-6513-3p, hsa-miR-938, hsa-miR-1233-3p, hsa-miR-1275, hsa-miR-6825-3p, hsa-miR-6838-3p, hsa-miR-6507-5p, hsa-miR-766-3p, hsa-miR-143-3p, hsa-miR-4668-3p,
hsa-miR-548j-3p, hsa-miR-548x-5p, hsa-miR-4259, hsa-miR-454-3p, hsa-miR-378h, hsa-miR-6746-5p, hsa-miR-4756-3p, hsa-miR-500b-3p, hsa-miR-6878-3p, hsa-miR-6732-5p, hsa-miR-5702, hsa-miR-376b-5p, hsa-miR-6801-3p, hsa-miR-222-5p, hsa-miR-4729, hsa-miR-301a-3p, hsa-miR-4284, hsa-miR-6850-5p, hsa-miR-6804-3p, hsa-miR-5591-5p, hsa-miR-3189-3p, hsa-miR-6877-5p, hsa-miR-6076, hsa-miR-3169, hsa-miR-3132,
hsa-miR-4746-5p, hsa-miR-3675-3p, hsa-miR-450a-2-3p, hsa-miR-548az-5p, hsa-miR-3660, hsa-miR-6777-5p, hsa-miR-6803-3p, hsa-miR-181a-5p, hsa-miR-136-5p, hsa-miR-4418, hsa-miR-338-3p, hsa-miR-6728-3p, hsa-miR-6841-5p, hsa-miR-6884-5p, hsa-let-7b-5p, hsa-miR-4770, hsa-miR-1265, hsa-miR-515-3p, hsa-miR-6791-5p, hsa-miR-3167, hsa-miR-665, hsa-miR-142-3p, hsa-miR-4795-5p, hsa-miR-4463, hsa-let-7d-5p,
hsa-miR-8073, hsa-miR-6870-5p, hsa-miR-452-5p, hsa-miR-125a-5p, hsa-miR-1976, hsa-miR-520h, hsa-miR-499a-3p, hsa-miR-5739, hsa-miR-548i, hsa-miR-152-3p, hsa-miR-145-5p, hsa-miR-6885-5p, hsa-miR-519a-3p, hsa-miR-3929, hsa-miR-4650-5p, hsa-miR-2909, hsa-miR-4514, hsa-miR-874-3p, hsa-miR-377-3p, hsa-miR-6790-5p, hsa-miR-550a-3p, hsa-miR-7111-3p, hsa-miR-548aj-3p, hsa-miR-138-2-3p, hsa-miR-6774-5p,
hsa-miR-1304-3p, hsa-miR-491-5p, hsa-miR-548ah-3p, hsa-miR-583, hsa-miR-4292, hsa-miR-3150a-3p, hsa-miR-7156-5p, hsa-miR-6810-5p, hsa-miR-218-5p, hsa-miR-522-3p, hsa-miR-3685, hsa-miR-128-3p, hsa-miR-1298-5p, hsa-miR-29b-3p, hsa-miR-1264, hsa-miR-4329, hsa-miR-99a-3p, hsa-miR-4300, hsa-miR-519d-3p, hsa-miR-620, hsa-miR-1297, hsa-miR-487a-5p, hsa-miR-651-3p, hsa-miR-3129-3p, hsa-miR-6819-3p,
hsa-miR-128-1-5p, hsa-miR-3682-5p, hsa-miR-6894-5p, hsa-miR-1229-5p, hsa-miR-26b-5p, hsa-miR-513c-3p, hsa-miR-125b-5p, hsa-miR-6801-5p, hsa-miR-548q, hsa-miR-421, hsa-miR-335-3p, hsa-let-7a-3p, hsa-miR-6758-3p, hsa-miR-5187-3p, hsa-miR-323b-3p, hsa-miR-4482-3p, hsa-miR-6834-5p, hsa-miR-6849-5p, hsa-miR-4487, hsa-miR-520g-3p, hsa-miR-6764-3p, hsa-miR-6879-5p, hsa-miR-3938, hsa-miR-375-3p, hsa-miR-3143,
hsa-miR-4438, hsa-miR-942-5p, hsa-miR-1-3p, hsa-miR-1200, hsa-miR-671-5p, hsa-miR-5195-5p, hsa-miR-4517, hsa-miR-570-3p, hsa-miR-4719, hsa-miR-3166, hsa-miR-641, hsa-miR-378i, hsa-miR-6879-3p, hsa-miR-3916, hsa-miR-7113-3p, hsa-miR-6736-5p, hsa-miR-561-5p, hsa-miR-6802-3p, hsa-miR-605-5p, hsa-miR-4723-3p, hsa-miR-518c-3p, hsa-miR-34c-3p, hsa-miR-3127-3p, hsa-miR-1180-3p, hsa-miR-4534,
hsa-miR-4480, hsa-miR-520a-3p, hsa-miR-4495, hsa-miR-595, hsa-miR-6758-5p, hsa-miR-4314, hsa-miR-27a-3p, hsa-miR-4725-5p, hsa-miR-507, hsa-miR-4483, hsa-miR-425-3p, hsa-miR-1972, hsa-miR-4644, hsa-miR-301b-3p, hsa-miR-4769-5p, hsa-miR-34a-3p, hsa-miR-6795-3p, hsa-miR-8078, hsa-miR-4524a-5p, hsa-miR-519c-3p, hsa-miR-4651, hsa-miR-4643, hsa-miR-616-3p, hsa-miR-5695, hsa-miR-7114-3p,
hsa-miR-1185-5p, hsa-miR-5004-5p, hsa-miR-3194-3p, hsa-miR-30a-5p, hsa-miR-106a-3p, hsa-miR-191-5p, hsa-miR-6776-3p, hsa-miR-6512-3p, hsa-miR-6869-3p, hsa-miR-593-5p, hsa-miR-329-3p, hsa-miR-6756-3p, hsa-miR-4264, hsa-miR-7846-3p, hsa-miR-4272, hsa-miR-4275, hsa-miR-764, hsa-miR-188-5p, hsa-miR-5697, hsa-miR-6738-5p, hsa-miR-1827, hsa-miR-1238-3p, hsa-miR-2681-5p, hsa-miR-2115-5p, hsa-miR-455-3p,
hsa-miR-3120-5p, hsa-miR-224-3p, hsa-miR-4497, hsa-miR-6715b-5p, hsa-miR-412-3p, hsa-miR-198, hsa-miR-5088-5p, hsa-miR-6855-5p, hsa-miR-4675, hsa-miR-214-3p, hsa-miR-1225-3p, hsa-miR-4267, hsa-miR-6790-3p, hsa-miR-619-3p, hsa-miR-765, hsa-miR-7975, hsa-miR-585-3p, hsa-miR-183-3p, hsa-miR-30e-5p, hsa-miR-363-3p, hsa-miR-103a-2-5p, hsa-miR-4721, hsa-miR-338-5p, hsa-miR-6778-3p, hsa-miR-1225-5p,
hsa-miR-373-3p, hsa-miR-6882-5p, hsa-miR-6732-3p, hsa-miR-6770-3p, hsa-miR-6726-3p, hsa-miR-4799-5p, hsa-miR-4277, hsa-miR-6073, hsa-miR-483-3p, hsa-miR-4699-5p, hsa-miR-584-5p, hsa-miR-6720-5p, hsa-miR-4738-3p, hsa-miR-664b-3p, hsa-miR-4423-3p, hsa-miR-133a-3p, hsa-miR-3116, hsa-miR-4455, hsa-miR-6779-5p, hsa-miR-3148, hsa-miR-633, hsa-miR-299-5p, hsa-miR-3662, hsa-miR-603, hsa-miR-4432,
hsa-miR-4680-3p, hsa-miR-7160-5p, hsa-miR-5571-5p, hsa-miR-96-3p, hsa-miR-4722-3p, hsa-miR-6511b-5p, hsa-miR-6893-5p, hsa-miR-548bb-5p, hsa-miR-510-5p, hsa-miR-4769-3p, hsa-miR-552-3p, hsa-miR-1301-3p, hsa-miR-212-5p, hsa-miR-3617-5p, hsa-miR-1180-5p, hsa-miR-208a-5p, hsa-miR-4755-3p, hsa-miR-6808-5p, hsa-miR-6508-5p, hsa-miR-4711-3p, hsa-miR-7110-5p, hsa-miR-2276-5p, hsa-miR-3136-5p, hsa-miR-4312, hsa-miR-4768-5p,
hsa-miR-4690-5p, hsa-miR-95-3p, hsa-miR-3652, hsa-miR-3130-5p, hsa-miR-1302, hsa-miR-5582-5p, hsa-miR-3157-3p, hsa-miR-486-3p, hsa-miR-3679-3p, hsa-miR-6778-5p, hsa-miR-493-5p, hsa-miR-30c-2-3p, hsa-miR-33b-3p, hsa-miR-520d-3p, hsa-miR-6887-3p, hsa-miR-6792-3p, hsa-miR-6859-5p, hsa-miR-6823-3p, hsa-miR-4257, hsa-miR-548aa, hsa-miR-132-3p, hsa-miR-1202, hsa-miR-4743-5p, hsa-miR-548az-3p, hsa-miR-146a-5p,
hsa-miR-7843-5p, hsa-miR-4713-5p, hsa-miR-374a-3p, hsa-miR-1273h-3p, hsa-miR-6865-3p, hsa-miR-769-3p, hsa-miR-6796-5p, hsa-miR-1343-5p, hsa-miR-548ab, hsa-miR-7974, hsa-miR-642a-3p, hsa-miR-4486, hsa-miR-4705, hsa-miR-640, hsa-miR-143-5p, hsa-miR-5685, hsa-miR-4720-5p, hsa-miR-6804-5p, hsa-miR-4268, hsa-miR-134-5p, hsa-miR-4492, hsa-miR-4478, hsa-miR-561-3p, hsa-miR-6733-3p, hsa-miR-4290,
hsa-miR-6786-5p, hsa-miR-30b-3p, hsa-miR-130b-5p, hsa-miR-371b-3p, hsa-miR-552-5p, hsa-miR-4720-3p, hsa-miR-508-5p, hsa-miR-6794-5p, hsa-miR-150-3p, hsa-miR-6749-5p, hsa-miR-3184-3p, hsa-miR-8072, hsa-miR-4491, hsa-miR-4452, hsa-miR-4708-3p, hsa-miR-374c-5p, hsa-miR-548ap-5p, hsa-miR-4328, hsa-miR-5584-5p, hsa-miR-4482-5p, hsa-miR-6781-3p, hsa-miR-1207-5p, hsa-miR-4693-3p, hsa-miR-6788-5p, hsa-miR-548n,
hsa-miR-449b-5p, hsa-miR-105-3p, hsa-miR-195-3p, hsa-miR-193a-3p, hsa-miR-1324, hsa-miR-6506-5p, hsa-miR-363-5p, hsa-miR-4327, hsa-miR-5689, hsa-miR-302d-5p, hsa-miR-3606-5p, hsa-miR-575, hsa-miR-365a-3p, hsa-miR-30d-3p, hsa-miR-609, hsa-miR-25-3p, hsa-miR-1179, hsa-miR-3681-5p, hsa-miR-4642, hsa-miR-199b-5p, hsa-miR-6514-3p, hsa-miR-4454, hsa-miR-6830-3p, hsa-miR-153-5p, hsa-miR-548t-5p,
hsa-miR-5688, hsa-miR-877-3p, hsa-miR-3138, hsa-miR-4671-3p, hsa-miR-1247-3p, hsa-miR-582-5p, hsa-miR-548t-3p, hsa-miR-6509-5p, hsa-miR-499b-5p, hsa-miR-7162-3p, hsa-miR-1323, hsa-miR-3689a-3p, hsa-miR-513c-5p, hsa-miR-335-5p, hsa-miR-1914-3p, hsa-miR-5579-5p, hsa-miR-4789-3p, hsa-miR-6131, hsa-miR-4698, hsa-miR-4273, hsa-miR-760, hsa-miR-6811-3p, hsa-miR-216a-5p, hsa-miR-648, hsa-miR-4704-5p,
hsa-miR-3666, hsa-miR-1268b, hsa-miR-181b-5p, hsa-miR-129-2-3p, hsa-miR-330-5p, hsa-miR-1260a, hsa-miR-3917, hsa-miR-29a-3p, hsa-miR-4271, hsa-miR-3613-3p, hsa-miR-4803, hsa-miR-4286, hsa-miR-130a-3p, hsa-miR-4741, hsa-miR-4477a, hsa-miR-371b-5p, hsa-miR-6836-3p, hsa-miR-196a-5p, hsa-miR-326, hsa-miR-520c-3p, hsa-miR-5093, hsa-miR-6875-3p, hsa-miR-423-3p, hsa-miR-204-3p, hsa-miR-34c-5p,
hsa-miR-31-5p, hsa-miR-125a-3p, hsa-miR-4707-3p, hsa-miR-664a-3p, hsa-miR-7159-3p, hsa-miR-8057, hsa-miR-637, hsa-miR-4645-5p, hsa-miR-4650-3p, hsa-miR-1206, hsa-miR-559, hsa-miR-320b, hsa-miR-4701-3p, hsa-miR-4758-5p, hsa-miR-3668, hsa-miR-3681-3p, hsa-miR-5001-3p, hsa-miR-6785-5p, hsa-miR-3198, hsa-miR-3191-3p, hsa-miR-4540, hsa-miR-6501-5p, hsa-miR-4496, hsa-miR-6825-5p, hsa-miR-3189-5p,
hsa-miR-7855-5p, hsa-miR-4722-5p, hsa-miR-4524b-5p, hsa-miR-221-5p, hsa-miR-320a-3p, hsa-miR-6847-5p, hsa-miR-3977, hsa-miR-376c-3p, hsa-miR-4718, hsa-miR-2355-3p, hsa-miR-4659b-3p, hsa-miR-4429, hsa-miR-548g-5p, hsa-miR-6827-5p, hsa-miR-3665, hsa-miR-376c-5p, hsa-miR-4794, hsa-miR-197-5p, hsa-miR-6840-3p, hsa-miR-939-5p, hsa-miR-9-3p, hsa-miR-9500, hsa-miR-6749-3p, hsa-miR-3149, hsa-miR-548o-3p,
hsa-miR-940, hsa-miR-3688-3p, hsa-miR-4787-5p, hsa-miR-634, hsa-miR-6845-3p, hsa-miR-3616-3p, hsa-miR-4633-3p, hsa-miR-6888-3p, hsa-miR-342-3p, hsa-miR-4781-5p, hsa-miR-6761-5p, hsa-miR-548bb-3p, hsa-miR-5000-3p, hsa-miR-6729-5p, hsa-miR-7850-5p, hsa-miR-558, hsa-miR-6852-3p, hsa-miR-6840-5p, hsa-miR-6839-3p, hsa-miR-4422, hsa-miR-5091, hsa-miR-4441, hsa-miR-1299, hsa-let-7a-2-3p, hsa-miR-135b-3p,
hsa-miR-3136-3p, hsa-miR-5691, hsa-miR-215-5p, hsa-miR-4715-3p, hsa-miR-3619-5p, hsa-miR-7107-5p, hsa-miR-5193, hsa-miR-3199, hsa-miR-6499-3p, hsa-miR-183-5p, hsa-miR-4426, hsa-miR-519d-5p, hsa-miR-7156-3p, hsa-miR-1306-3p, hsa-miR-4689, hsa-miR-4425, hsa-miR-369-3p, hsa-miR-1322, hsa-miR-3918, hsa-miR-5197-5p, hsa-miR-6755-5p, hsa-miR-410-3p, hsa-miR-1468-3p, hsa-miR-432-5p, hsa-miR-4666a-3p,
hsa-miR-3689b-3p, hsa-miR-302d-3p, hsa-miR-219b-3p, hsa-miR-3649, hsa-miR-186-5p, hsa-miR-3612, hsa-miR-590-3p, hsa-miR-5690, hsa-miR-6771-5p, hsa-miR-3943, hsa-miR-302c-3p, hsa-miR-6745, hsa-miR-6512-5p, hsa-miR-1273h-5p, hsa-miR-342-5p, hsa-miR-4793-3p, hsa-miR-96-5p, hsa-miR-6134, hsa-miR-383-3p, hsa-miR-3942-3p, hsa-miR-1233-5p, hsa-miR-6828-5p, hsa-miR-3065-3p, hsa-miR-1285-3p, hsa-miR-6829-3p,
hsa-miR-4318, hsa-miR-490-3p, hsa-miR-1296-5p, hsa-miR-6734-3p, hsa-miR-4421, hsa-miR-548aj-5p, hsa-miR-103a-3p, hsa-miR-6753-5p, hsa-miR-4319, hsa-miR-29b-2-5p, hsa-miR-4656, hsa-miR-181a-3p, hsa-miR-8485, hsa-miR-3671, hsa-miR-3622a-5p, hsa-miR-300, hsa-miR-638, hsa-miR-26a-5p, hsa-miR-548c-5p, hsa-miR-5787, hsa-miR-6733-5p, hsa-miR-4752, hsa-miR-6849-3p, hsa-miR-6807-5p, hsa-miR-6871-3p,
hsa-miR-4676-3p, hsa-miR-6864-3p, hsa-miR-3663-3p, hsa-miR-107, hsa-miR-630, hsa-miR-941, hsa-miR-6508-3p, hsa-miR-4710, hsa-miR-4724-5p, hsa-miR-3123, hsa-miR-548am-5p, hsa-miR-548ae-3p, hsa-miR-4502, hsa-miR-4649-5p, hsa-miR-1178-3p, hsa-miR-4801, hsa-miR-505-3p, hsa-miR-6826-3p, hsa-miR-26a-1-3p, hsa-miR-302b-3p, hsa-miR-7847-3p, hsa-miR-212-3p, hsa-miR-4659a-3p, hsa-miR-1262, hsa-miR-548ae-5p,
hsa-miR-573, hsa-miR-4488, hsa-miR-5089-5p, hsa-miR-3605-5p, hsa-miR-4715-5p, hsa-miR-590-5p, hsa-miR-331-3p, hsa-miR-676-3p, hsa-miR-5007-3p, hsa-miR-708-5p, hsa-miR-579-3p, hsa-miR-6081, hsa-miR-429, hsa-miR-3161, hsa-miR-20b-3p, hsa-miR-18b-5p, hsa-miR-151b, hsa-miR-6727-3p, hsa-miR-497-5p, hsa-miR-1343-3p, hsa-miR-193b-3p, hsa-miR-432-3p, hsa-miR-3150b-3p, hsa-miR-6818-5p, hsa-miR-378g,
hsa-miR-6069, hsa-miR-542-5p, hsa-miR-93-3p, hsa-miR-7106-5p, hsa-miR-3118, hsa-miR-506-5p, hsa-miR-548u, hsa-miR-92a-2-5p, hsa-miR-5196-5p, hsa-miR-548av-5p, hsa-miR-6837-5p, hsa-miR-8085, hsa-miR-8055, hsa-miR-542-3p, hsa-miR-3120-3p, hsa-miR-548c-3p, hsa-miR-100-5p, hsa-miR-6868-5p, hsa-miR-618, hsa-miR-7151-3p, hsa-miR-4435, hsa-miR-548o-5p, hsa-miR-939-3p, hsa-miR-6798-5p, hsa-miR-4439,
hsa-miR-30e-3p, hsa-miR-5681a, hsa-miR-888-5p, hsa-miR-503-5p, hsa-miR-6516-3p, hsa-miR-8080, hsa-miR-4778-3p, hsa-miR-520e-3p, hsa-miR-1295a, hsa-miR-340-3p, hsa-miR-205-5p, hsa-miR-7-2-3p, hsa-miR-4693-5p, hsa-miR-891a-3p, hsa-miR-6719-3p, hsa-miR-8067, hsa-miR-5087, hsa-miR-6831-5p, hsa-miR-6883-5p, hsa-miR-4778-5p, hsa-miR-8070, hsa-miR-382-5p, hsa-miR-4316, hsa-miR-345-3p, hsa-miR-138-1-3p
